Relations of Homo sapiens CYP11A1 in MSigDB transcription factor motif sets, through Pathway Commons

CYP11A1 has its expression controlled by ATF3; GATA1; JUN; NF1.